Alveolar epithelial cell Type 2, Lung, Lung adenocarcinoma
Homo sapiens, CellMarker 2.0

Cell Ontology: CL:0002063
Papers: Deciphering cell lineage specification of human lung adenocarcinoma with single-cell RNA sequencing. Nature communications 2021 (PMID 34764257)
Tissue: Lung
Condition: Lung adenocarcinoma

Marker genes (3):
- HHIP (hedgehog interacting protein): experiment (PMID 34764257)
- SFTPA: experiment (PMID 34764257)
- SFTPC (surfactant protein C): experiment (PMID 34764257)
